Cell type: M0 macrophage, Kidney
Species: Homo sapiens
Database: CellMarker 2.0
Papers: The Role of Renal Macrophage, AIM, and TGF-β1 Expression in Renal Fibrosis Progression in IgAN Patients. Frontiers in immunology 2021 (PMID 34194427)
Tissue: Kidney
Condition: normal

Marker genes (1):
- CD68 (CD68 molecule): experiment (PMID 34194427)
